Organism: Homo sapiens
Source: ChEA3 tissue library, lymphatic
Content: genes co-expressed with the factor in samples of this tissue

Co-expressed genes (300):
RALGPS2, SP140, MS4A1, SNX29P1, PAX5, STRBP, CDK14, GLYATL1B, ZNF587P1, TLR10, SMC6, BANK1, ZNF107, TLR6, USP6NL, OSBPL10, ARHGAP24, SETBP1, ZNF737, CD180, ZNF418, TNRC18P1, HLA-DMB, TLR7, PARP15,
DENND5B, ZNF594, BTK, CD22, STX7, POU2F2, CNTRL, SWAP70, SEL1L3, ST6GAL1, CD37, BLK, RUBCNL, FCHSD2, AC010086.1, BTBD6P1, TRAK1, ADD2, RP11-379K17.5, PTPN2P1, RP11-330H6.5, NCOA3, BOD1L1, GM2A, IKZF3,
PLEKHA2, HLA-DQA1, WNT16, WDFY4, SIPA1L3, BEND4, BNIP3P41, MARCHF1, TNFRSF13C, GRAPL, CTD-2245F17.3, DEPDC5, RP11-876N24.1, CHD7, TTC21A, CD74, GRK3, MS4A14, YES1P1, SLC12A3, CHL1, GGA2, COL19A1, PRAG1, PRKCE,
FCRL2, FAM177B, PLEKHF2, CLEC17A, KLHL14, NPM1P25, HLA-DOA, POU2AF1, ATP2B1, SYK, DGKG, NCF1B, FMNL3, LPAR5, PTP4A1P3, BCL2, BLNK, CD79A, FCGR2B, MAP3K1, UGT8, CLECL1, FCRL1, HDAC9, ITPR1,
CYB561A3, BCAS4, KCNH8, QRSL1, TMEM131, ICOSLG, WNT3, FCMR, OR1F12P, PLD4, IFNLR1, DHTKD1, CIITA, FCRL5, RP11-564A8.4, KBTBD8, BTN2A2, ZNF117, CYBB, HLA-DQB1, PRKCB, CTA-150C2.20, MICAL3, ZNF506, SPIB,
ZNF532, RHBDF2, SLC2A11, TRIM38, MAPKAPK5, ANKRD13A, PPFIBP2, AGGF1P2, LOC100421166, CTC-281F24.3, TUT4, RP11-368J21.4, ARF4P4, ZNF395, RAB30, ATP2A3, CD79B, AIM2, GLRA3, PLEKHG7, ORAI2, ZNF397, RPL9P33, ZSCAN12, OSBPL11,
TLE3, TSBP1, KLF8, MTND5P5, DUSP22, ZNF439, AFF3, SHISA8, ZNF804A, LYN, THAP12P7, CTD-2509G16.3, MARF1, ZNF253, ZC3H12D, ADAM28, TBC1D27P, HLA-DOB, LARGE2, GEN1, SMIM14, RP4-682C21.2, RP11-12A2.1, ZSCAN30, BICD1,
ZSCAN29, OR52N4, RP11-815I9.3, TBC1D9, RAPGEF1, HVCN1, ARID1B, ZNF43, FADS3, TMEM154, TMEM167AP1, PPM1K, PLXNA3, ZBTB12, CNR1, TFEB, ZNF827, ELK2AP, ZFP62, PCDHGA7, PDCL3P5, CD19, NUAK2, ESR2, RPL34P17,
BNIP3P11, STAT6, LRRC37A2, HLA-DRA, PIK3C2B, RHBDD1, ZNF826P, FCRLA, RP11-313J2.1, DNAJC10, CDCA7L, DMXL1, RP11-797H7.1, CDK13, OR56B1, SRRM2, CTB-133G6.1, MCOLN2, NIBAN3, ARHGAP17, TCF3, CHML, TMEM268, ZNF274, E2F5,
PSME4, MYO1E, HNRNPA1P2, ESCO1, CCDC50, LRCH3, SLC9A7, RP11-454P7.1, SIGLEC6, ITSN2, RUFY1, KDM2B, SIDT1, SNX29P2, RESF1, FMO6P, IFT57, RUNDC1, KDM4B, KCNC3, BCL11A, RABEP2, ZNF814, RP11-81A1.8, HPS4,
LRRIQ4, SLC4A5, ZNF678, RIC3, PMS2P3, BLOC1S6, CARD11, ZNF72BP, DOP1B, C15orf40, FAM81A, RPL32P1, KCNN4, LRRC18, BNIP3P18, QSOX2, JADE2, NBPF9, ZNF791, PDLIM1P1, PIP5K1B, PCF11, ZNF595, SCAF11, MFHAS1,
LL22NC03-88E1.17, SNX25, AKAP11, FAM13B, UVRAG, PRCD, PRR12, STKLD1, RAD9B, TEX35, TUNAR, ZNF789, MTMR4, BTN1A1, ZNF793, CNR2, RP11-15H7.2, JMJD1C, AK4P3, FCRL3, CEPT1, AMPD3, ZNF551, ZDHHC23, CARNS1

Transcription factor: ZNF860 (zinc finger protein 860)
